Organism: Rattus norvegicus
Source: miRDB v6.0
Method: targets predicted by MirTarget, scored from 50 to 100; a score above 80 is most likely real

Predicted targets, score 80 to 90 (55):
Abraxas2, Amd1, B3gnt2, Birc6, Cfl2, Ctdspl, Dusp10, Dync1i1, Epha4, Ezr, Fcho2, Flrt3, Gen1, Gja5, Gng5, Grem2, Hoxd3, Idh2, Irs1, Itgb1, Map3k4, Mapk4, Metap2, Mfsd6, Neu3,
Npc2, Nr3c1, Nrcam, Nrg1, Pdcd6, Pex19, Pkd2, Pla2r1, Plekha3, Ppp2ca, Ppp2r2a, Prkch, Rb1, Rhobtb1, Rnf138, Ror2, Rps6ka3, Rreb1, Rspo2, Sel1l, Serp1, Shisa7, Slc25a47, Slitrk1, Spry2,
Tmed7, Tmem184c, Zeb1, Zfp451, Zfpm2

Predicted targets, score 90 to 100 (26):
- Scyl3 (SCY1 like pseudokinase 3)
- Clcn3 (Cl-/H+ antiporter 3)
- Bnip3l (BCL2 interacting protein 3 like)
- Psen2 (presenilin 2)
- Mal2 (mal, T-cell differentiation protein 2)
- Tpm1 (tropomyosin 1)
- Ubxn2b (UBX domain protein 2B)
- Arhgap21 (Rho GTPase activating protein 21)
- Mphosph8 (M-phase phosphoprotein 8)
- Frmd6 (FERM domain containing 6)
- Golph3 (golgi phosphoprotein 3)
- Ttc7b (tetratricopeptide repeat domain 7B)
- Osbpl8 (oxysterol binding protein-like 8)
- Srsf2 (serine and arginine rich splicing factor 2)
- Daam1 (dishevelled associated activator of morphogenesis 1)
- Tmpo (thymopoietin)
- Ptpn4 (protein tyrosine phosphatase, non-receptor type 4)
- Rcn2 (reticulocalbin 2)
- Kcnk2 (potassium two pore domain channel subfamily K member 2)
- Slain1 (SLAIN motif family, member 1)
- Pfn2 (profilin 2)
- Garre1 (granule associated Rac and RHOG effector 1)
- Csmd1 (CUB and Sushi multiple domains 1)
- Plekha5 (pleckstrin homology domain containing A5)
- Kcnk10 (potassium two pore domain channel subfamily K member 10)
- Vdac1 (voltage-dependent anion channel 1)

microRNA: rno-miR-183-5p
